GO term: phosphatidylcholine-sterol O-acyltransferase activity
Species: Rattus norvegicus
Database: Gene Ontology annotations
Description: Catalysis of the reaction: phosphatidylcholine + a sterol = a sterol ester + 1-acylglycerophosphocholine.
Identifier: GO:0004607
Parent terms: is a acyltransferase activity, transferring groups other than amino-acyl groups
Aspect: molecular function
Evidence codes: EXP inferred from experiment; IBA biological aspect of ancestor; IDA direct assay; IEA electronic annotation; ISO sequence orthology

Genes annotated directly (1):
- Lcat (lecithin cholesterol acyltransferase): enables, EXP PMID:14636062; EXP PMID:8820107; IDA PMID:9219904; IEA; 2 more
